# GOMF_ALCOHOL_TRANSMEMBRANE_TRANSPORTER_ACTIVITY

Organism: Homo sapiens
Source: MSigDB 2026.2.Hs, GO molecular function

alcohol transmembrane transporter activity

Members (8):
SLC75A1 FLVCR1 STRA6 SLC44A2 FLVCR2 ABCA4 SLC44A1 RBP4

Exact source: GO:0015665
